NUFIP2 (Homo sapiens): relations recorded in MSigDB transcription factor motif sets

NUFIP2 has its expression controlled by ATP12A; E2F1; E2F4; EGR1; EGR4; ELF1; ELF2; ESR1; ESRRA; ETS2; FOXO4; GFI1; GTF3A; HLF; HSF1; HSF2; IRF1; LEF1; LMO2; MAF; MAZ; MYB; NR1H4; NR3C1; OR5I1.
NUFIP2 has its expression controlled by PAX2; PAX4; PITX2; POU2F1; POU3F2; PPARA; RB1; RELA; RREB1; RXRB; SOX9; SP1; SPI1; SREBF1; STAT1; STAT2; STAT5A; STAT6; TAL1; TCF3; TCF4; TEAD1; TFAP2A; TFAP2C; TFCP2.
NUFIP2 has its expression controlled by TFDP1; TFDP2; TLX2; VDR; YY1.